Organism: Homo sapiens
Source: Gene Ontology annotations
Aspect: molecular function
Evidence codes: IEA electronic annotation; IPI physical interaction

Genes annotated directly (2):
- CALML4 (calmodulin like 4): enables, IPI with MYO7B PMID:32209652
- STX1A (syntaxin 1A): enables, IEA

Further genes annotated to more specific terms (1):
LIMCH1

GO term: myosin head/neck binding
Binding to the head/neck region of a myosin heavy chain.
Identifier: GO:0032028
Parent terms: is a myosin heavy chain binding
Child terms with annotated genes: myosin II head/neck binding (1)
